# Ncoa6 (nuclear receptor coactivator 6)

Organism: Mus musculus
Source: TFLink, small-scale evidence

Targets (2):
- Fos (Fos proto-oncogene, AP-1 transcription factor subunit): inferred by curator [TRRUST]; PMID 19329434, 29087512
- Socs1 (suppressor of cytokine signaling 1): inferred by curator [TRRUST]; PMID 29087512, 22861055
